Disease: Spinal muscular atrophy, Jerash type
Species: Homo sapiens
Database: DisGeNET, curated associations
UMLS: C1854023
Class: Disease or Syndrome

Associated genes (5):
- SIGMAR1 (sigma receptor chaperone 1): score 0.70; CTD, ORPHANET, UNIPROT; 2 papers
- HSPB1 (heat shock protein family B (small) member 1): score 0.30; ORPHANET; 1 papers
- HSPB3 (heat shock protein family B (small) member 3): score 0.30; ORPHANET; 1 papers
- HSPB8 (heat shock protein family B (small) member 8): score 0.30; ORPHANET; 1 papers
- FBXO38 (F-box protein 38): score 0.30; ORPHANET; 1 papers
